Organism: Homo sapiens
Source: Harmonizome dataset COMPARTMENTS Text-mining Protein Localization Evidence Scores
Set type: cellular component
Association: protein-cellular component associations from automated text-mining of biomedical literature
Measurement: association by text-mining

Genes (7):
- RHOU (ras homolog family member U)
- GRB2 (growth factor receptor bound protein 2)
- PCSK9 (proprotein convertase subtilisin/kexin type 9)
- ERBB3 (erb-b2 receptor tyrosine kinase 3)
- EGFR (epidermal growth factor receptor)
- CDC42 (cell division cycle 42)
- ERBB2 (erb-b2 receptor tyrosine kinase 2)

Set: grb2-egfr complex
A protein complex that contains the epidermal growth factor receptor (EGFR) and Grb2, and is involved in linking EGFR activation to the p21-Ras pathway. (Gene Ontology, GO_0070436)
